GO term: negative regulation of glial cell differentiation
Species: Mus musculus
Database: Gene Ontology annotations
Description: Any process that stops, prevents, or reduces the frequency, rate or extent of glia cell differentiation.
Identifier: GO:0045686
Synonyms: down regulation of glial cell differentiation; down-regulation of glial cell differentiation; downregulation of glial cell differentiation; negative regulation of glia cell differentiation; negative regulation of neuroglia differentiation
Parent terms: is a negative regulation of gliogenesis; is a regulation of glial cell differentiation
Regulates: negatively regulates glial cell differentiation
Child terms with annotated genes: negative regulation of astrocyte differentiation (20); negative regulation of oligodendrocyte differentiation (16)
Aspect: biological process
Evidence codes: IDA direct assay; IGI genetic interaction

Genes annotated directly (3):
- Lin28a (lin-28 homolog A): acts upstream of or within, IDA PMID:20179095
- Nkx6-1 (NK6 homeobox 1): acts upstream of or within, IGI with Nkx6-2 (occurs in hindbrain; negatively regulates glial cell differentiation) PMID:15629702
- Nkx6-2 (NK6 homeobox 2): acts upstream of or within, IGI with Nkx6-1 (occurs in hindbrain; negatively regulates glial cell differentiation) PMID:15629702

Further genes annotated to more specific terms (33):
Atf5, Bmp4, Ctnnb1, Daam2, Dab1, Dll3, Dlx1, Dlx2, Drd3, Dusp10, F2, Fgfr3, Gpr37l1, Hes1, Hes5, Hmga2, Id2, Id4, Kdm4a, Ldlr, Lingo1, Mbd1, Mecp2, Mycn, Nf1,
Nog, Notch1, Nr1d1, Nr2e1, Ntrk3, Sirt2, Tmem98, Trem2
